ZNF200 (zinc finger protein 200)
Homo sapiens, ChEA3, GTEx co-expression library

Content: the 300 genes whose expression follows the factor's most closely across GTEx samples

Co-expressed genes (300):
SLC26A8 CMTM1 TACC3 CFAP92 ZNF646 MEI1 DUSP18 MTX1 HENMT1 SIRPD CATSPER1 DUS2 FAM53C ZNF20 NOXRED1 EHD1 SLC22A16 USP32 ARRDC5 VCF1 FBXL13 FAM209A NT5DC4 PRMT2IP ZNF746
MED26 FAM209B UIMC1 SOFU1 SPATC1 EGLN2 LOXHD1 MAK TDRD9 ARID3B EXOSC4 RNF19B UBN1 KIF27 CXorf65 EFCAB8 CNOT10 ABHD16B VRK3 FAM238A JPT1 RABIF BEND2 SWT1 C5orf58
DPEP3 UBBP4 DNAH17 RNF138 TESMIN TTC16 NUP214 APH1B ZNF487 RSPH9 CBL H3-5 C2orf42 LRCH4 NLRP7 R3HCC1L ARMC12 PPP6R1 RAE1 MRGBP PSENEN WDR53 HROB CYB5R4 RNFT1
ZMYND15 ITPRIPL1 TMPO-AS1 LYAR TEX22 TBC1D10B GARIN1A CCDC126 RSPH14 NUP98 SENP1 BRAP FBXL20 NME8 GPANK1 CNTD1 PPP2R3C PFKFB4 ISG20L2 HARBI1 SPACDR DNAAF11 SPDYE1 HSPA1L NR6A1
CLDND2 SHOC1 ATRIP ZNF473 CMTM2 JARID2-AS1 PHKG2 CSNK1G2-AS1 SUSD3 RPGRIP1 DBF4 SAYSD1 SLC22A14 CSNK1A1L SHARPIN LRR1 FAM229A CSNK1G2 C3orf38 SUPT20H ROPN1L CNTRL PKMYT1 IRAG1-AS1 CLEC12B
HYLS1 TOR2A PPP1R35 TSSK4 TSSK3 ATG3 DDX39A POC5 SLC39A3 NDUFV2-AS1 STAG3 CCNA1 ANKMY1 TLE4 DNAJC4 UBE2J2 MAP3K14-AS1 SAMD15 DCAF4L1 GPR18 DMRTC2 CFAP58 GK3 DRICH1 C12orf42
SAP130 AUNIP NAIF1 ZKSCAN4 LINC01531 NARF SPDYA ATP6V1E2 ADAT1 CWF19L1 UVRAG-DT RNF32 LEF1-AS1 CCDC157 EID3 TBPL1 NFYA POC1A CHIC2 PPM1G IQCN IHO1 ACRBP ZDHHC19 C19orf84
ZNF18 GTSF1 KIF2C ZCWPW1 ELOF1 CABLES2 LRWD1 ZFAND4 UBE2S DDX20 FBRS TSPAN16 ELL GLB1L ATP8B3 DHX34 DRC7 GCC1 RNF17 MIR3150BHG LINC00654 LINC01191 DDX4 SYCE2 ARID3A
KIF24 TBL2 EFHD2 MAJIN RBMXL2 CTDP1 ZNF683 CPSF3 PABPC3 TEX30 GRINA PRMT5-AS1 FKBP6 C1orf56 CFAP45 ZNF541 CEP295NL PIAS4 GLE1 NUP210L GTF2A2 CEP19 HEMGN CXCL16 C5orf47
PROCA1 SLC2A14 TEX14 PRKAR2A-AS1 MAP1S HORMAD2 SPMIP4 KIAA0586 C11orf65 DNAH8 TERB1 AMDHD2 SYCP2 TIMD4 FANCA RBM44 HSF5 TDP1 SRRM2-AS1 HERC5 CKLF PHF7 DMRTB1 PSMA8 SPATA33
HSF2BP TCAM1P ASF1B EXD1 C9orf43 YBEY OSER1 MAEL TOP3A AURKC TBP SMPD2 PIGV STK31 SYCP3 ESS2 HORMAD1 ZPBP2 RPP38 PIK3CG POU5F2 CATSPERG FNDC11 LINC01206 WDR62
ASZ1 YBX2 COX6B2 CPA5 SMC1B FBXO24 SMG7 KDM4D MOV10L1 DSCR8 ZNF707 SYNGR4 NUTM1 CCDC87 MEIOC MEIOB SHCBP1L MS4A14 PAOX ADAD2 LINC02901 TULP2 SYCE3 SRPK1 C3orf86P
